PMC6491685 F1
Homo sapiens, Enrichr library PFOCR Pathways 2023

Study: PMC6491685
Set type: genes read from a pathway figure of a published paper
Resource: https://pfocr.wikipathways.org/

Genes (10):
C2, C3, C5, CD59, CD59B, CR1, FH, FLNB, TCN1, VTN
